Organism: Bos taurus
Source: Gene Ontology annotations
Aspect: molecular function
Evidence codes: IEA electronic annotation

Genes annotated directly (3):
- ASH1L (ASH1 like histone lysine methyltransferase): enables, IEA
- EHMT1 (euchromatic histone lysine methyltransferase 1): enables, IEA
- EHMT2 (euchromatic histone lysine methyltransferase 2): enables, IEA

GO term: histone H3K9 monomethyltransferase activity
Catalysis of the reaction: L-lysyl9-[histone H3] + S-adenosyl-L-methionine = H+ + N6-methyl-L-lysyl9-[histone H3] + S-adenosyl-L-homocysteine. This reaction is the addition of a methyl group to the unmethylated lysine residue at position 9 of histone H3, producing histone H3K9me.
Identifier: GO:0140948
Synonyms: histone H3K9 monomethylase activity; histone lysine N-monomethyltransferase activity (H3-K9 specific)
Parent terms: is a histone H3K9 methyltransferase activity
